Disease: pseudohypoparathyroidism type 1A
Species: Mus musculus
Database: Alliance of Genome Resources disease annotations
Description: A pseudohypoparathyroidism that characterized by shortening and widening of long bones located in the hand or located in the foot along with short stature, obesity, rounded face, and lack of responsiveness to parathyroid hormone that has material basis in a mutation resulting in loss of function of the Gs-alpha isoform of the GNAS gene on the maternal allele. This results in expression of the Gs-alpha protein only from the paternal allele.
Identifier: DOID:0080053
Synonyms: Albright's hereditary osteodystrophy; Albright hereditary osteodystrophy; Albright hereditary osteodystrophy with multiple hormone resistance; PHP1A; PHP IA; pseudohypoparathyroidism 1A
Parent terms: is a pseudohypoparathyroidism
Evidence codes: IEA electronic annotation; TAS traceable author statement

Associated genes (2):
- Pthlh (parathyroid hormone-like peptide): implicated, TAS (Pthlh<tm1Hmk>) PMID:8314082
- Gnas (GNAS complex locus): implicated, TAS (Gnas<tm4Lsw>) PMID:26671181; TAS (Gnas<tm1Gwa>) PMID:21747923 | implicated via orthology, IEA based on GNAS (Hsa), gnas (Dre)
